Compound: CHEMBL209793
Species: Homo sapiens
Database: DSigDB
Evidence: ChEMBL activity

Targets (2):
- EHMT2 (euchromatic histone lysine methyltransferase 2): Potency 12589.3 nM
- MAPT (microtubule associated protein tau): Potency 15848.9 nM
